Organism: Sus scrofa
Source: miEAA, GO Annotations indirect mature

microRNAs (4):
- ssc-miR-296-3p
- ssc-miR-150
- ssc-miR-199a-5p
- ssc-miR-181d-5p

microRNA set: endoplasmic reticulum (GO:0005783)
